USF1 (upstream transcription factor 1) (part 1 of 5)
Homo sapiens, UniBind robust binding sites

Method: ChIP-seq peaks with a well-placed motif match, within 1000 bases of a transcription start site; from most of the collection's experiments

Genes with a site, most supported first (12955):
HES4, ISG15, SDF4, B3GALT6, NADK, ARHGEF16, C1orf174, LINC01134, CAMTA1, ENSG00000237436, ENO1, ENO1-AS1, SLC25A33, UBE4B, DFFA, SRM, AGTRAP, MTHFR, CLCN6, FHAD1, DNAJC16, ENSG00000235084, ENSG00000237301, NECAP2, ALDH4A1,
OTUD3, SH2D5, AL663074.1, ZBTB40, GALE, HMGCL, SRRM1, CLIC4, STMN1, MIR3917, DHDDS, HMGN2, GPATCH3, TENT5B, FAM76A, AL020997.5, DNAJC8, TAF12, ENSG00000229388, EPB41, SPOCD1, PTP4A2, LOC128031832, KHDRBS1, AL109945.1,
RBBP4, TSLIG1, RNF19B, PHC2, ZMYM6, ZMYM1, ENSG00000271741, THRAP3, SNIP1, GNL2, AL513220.1, INPP5B, UTP11, RRAGC, RRAGC-DT, PABPC4, PPT1, RLF, ZMYND12, PPCS, YBX1, ENSG00000285728, ATP6V0B, ENSG00000285649, UROD,
HECTD3, TESK2, ENSG00000288208, AKR1A1, CDKN2C, FAF1, BTF3L4, CC2D1B, AL513218.2, COA7, MRPL37, CYB5R5, ENSG00000287582, FOXD3, FOXD3-AS1, DEPDC1, DEPDC1-AS1, ZRANB2, ZRANB2-DT, ST6GALNAC3, ZZZ3, PKN2, PKN2-AS1, GTF2B, KYAT3,
RBMXL1, ZNF644, SLC44A3-AS1, GPSM2, PSMA5, SYPL2, AMPD2, GNAT2, RBM15, RBM15-AS1, WDR77, ATP5PB, INKA2, INKA2-AS1, SLC16A1, ENSG00000226419, NRAS, POLR3C, RNF115, BOLA1, CIART, ENSG00000289041, PRPF3, SETDB1, PIP5K1A,
AL391069.1, CGN, S100A6, SLC39A1, CREB3L4, AL358472.3, UBAP2L, LTAP1, UBE2Q1, ADAR, PMVK, AL451085.1, PBXIP1, FLAD1, GBA1LP, GBA1, SCAMP3, CLK2, RUSC1, RUSC1-AS1, MSTO1, AL353807.2, LOC124904686, LMNA, SLC25A44,
GLMP, MIR9-1HG, ENSG00000289593, DUSP23, PFDN2, NIT1, SDHC, POGK, TADA1, ATP1B1, SLC19A2, Z99572.1, PRRC2C, PRDX6, PRDX6-AS1, ZBTB37, GAS5, CACYBP, LOC105371622, TOR3A, ENSG00000230124, STX6, NPL, DHX9, ENSG00000287808,
RGL1, ARPC5, IVNS1ABP, ENSG00000273004, DDX59, PPP1R12B, KLHL12, PPFIA4, ZC3H11A, ZBED6, SNRPE, NUAK2, RAB29, AC119673.1, AC244034.2, PFKFB2, YOD1, RCOR3, PACC1, BATF3, CENPF, RRP15, RAB3GAP2, BROX, AIDA,
PYCR2, ENSG00000255835, LEFTY2, LINC01703, TRIM11, AL139288.1, URB2, TAF5L, TOMM20, LGALS8, LGALS8-AS1, HEATR1, DESI2, ZNF669, ENSG00000286747, KLF6, ENSG00000288755, TASOR2, GDI2, AL596094.1, UPF2, ARL5B, COMMD3, COMMD3-BMI1, BMI1,
OTUD1, AL512603.2, ENKUR, THNSL1, MTPAP, ARHGAP12, EPC1, EPC1-AS1, ENSG00000233825, HNRNPF, ENSG00000230555, MARCHF8, WASHC2C, ENSG00000290460, MAPK8, ERCC6, OGDHL, WASHC2A, WASHC2EP, SGMS1, ENSG00000226200, EGR2, NRBF2, REEP3, SIRT1,
HNRNPH3, PBLD, CCAR1, DDX21, VPS26A, SUPV3L1, PPA1, DNAJB12, MICU1, ADK, COMTD1, ZNF503, ZNF503-AS2, POLR3A, PPIF, PRXL2A, GLUD1, SHLD2, PTEN, TNKS2, TNKS2-DT, FRA10AC1, FRAT2, ENSG00000225850, MMS19,
UBTD1, HOGA1, ENSG00000249967, AVPI1, HPS1, HPS1-AS1, ENSG00000289758, SLF2, AL138762.1, LZTS2, FBXW4, AC010789.2, PPRC1, PITX3, SLC68A1, TRIM8, ARL3, SFXN2, CNNM2, LOC107984265, ENSG00000289744, LOC102724351, SLK, SMNDC1, SMC3,
CACUL1, EIF3A, ENSG00000289126, SFXN4, RGS10, SEC23IP, IKZF5, ACADSB, BUB3, RNH1, LOC124906938, DEAF1, GATD1, GATD1-DT, TSPAN4, CTSD, AC068580.1, ENSG00000250644, SLC67A1, TPP1, AC091564.6, PPFIBP2, SYT9-AS1, EIF3F, STK33,
IPO7, WEE1, LINC02709, PIK3C2A, HPS5, GTF2H1, PRMT3, DEPDC7, ENSG00000220204, COMMD9, ACCS, SLC35C1, MTCH2, SLC43A1, SELENOH, ENSG00000254732, ZFP91, ENSG00000255073, PRPF19, ENSG00000257052, VPS37C, TMEM258, FEN1, MIR611, RAB3IL1,
LINC02733, UBXN1, TAF6L, AP001160.2, NAA40, STIP1, ENSG00000288852, ENSG00000289486, PRDX5, TRMT112, BATF2, ARL2, ARL2-SNX15, ENSG00000290057, NEAT1, ENSG00000278144, ENSG00000289883, ENSG00000279243, AP000769.6, SCYL1, KAT5, CFL1, CTSF, LRFN4, PC,
SYT12, RAD9A, UNC93B1, ALDH3B1, CHKA, ENSG00000255236, FADD, DHCR7, DHCR7-DT, LAMTOR1, ARAP1, UCP2, AP003717.4, UVRAG, ENSG00000255507, TENM4-AS1, DLG2, TMEM126B, PICALM, TAF1D, BKGD, ENSG00000284057, PANX1, CEP57, CUL5,
AP003307.1, ACAT1, AP002433.1, USP28, REXO2, SIK3, AP000936.1, VPS11, LOC124902769, HMBS, DPAGT1, ENSG00000289124, HINFP, USP2-AS1, TBCEL, SC5D, ZNF202, ENSG00000290080, ENSG00000149557, STT3A, RPUSD4, SIRAL1, LOC101929473, NINJ2, NINJ2-AS1,
FBXL14, ITFG2-AS1, ITFG2, ENSG00000258325, FOXM1, RHNO1, GAPDH, COPS7A, ENSG00000288814, ENO2, RIMKLB, M6PR, ATF7IP, ENSG00000244573, ENSG00000290040, LDHB, ENSG00000285854, AC022509.3, TM7SF3, CCDC91, AC022364.1, SLC2A13, YAF2, PPHLN1, SCAF11,
ENSG00000289046, SLC38A1, SLC38A2, SLC38A2-AS1, SLC38A4-AS1, RAPGEF3, SLC48A1, CCNT1, RHEBL1, ENSG00000258017, COX14, AC074032.1, DIP2B, ATF1, DAZAP2, EIF4B, RARG, SLC61A1, MAP3K12, HOXC13, HOXC13-AS, HOXC10, ENSG00000251151, ENSG00000273049, HOXC9,
HOXC-AS1, HOXC5, MIR615, COPZ1, BLOC1S1, ENSG00000258311, CD63, CD63-AS1, AC034102.7, CS, ENSG00000257303, ENSG00000144785, CNPY2, TIMELESS, SPRYD4, NEMP1, NAB2, STAT6, DDIT3, LOC128125814, MBD6, PIP4K2C, ENSG00000287908, CDK4, LINC03235,
LRIG3, LRIG3-DT, USP15, MIR6125, MIRLET7I, LINC01465, MIRLET7IHG, AC048341.2, PPM1H, Y_RNA, KICS2, ENSG00000243024, TBK1, AC135279.4, RASSF3-AS1, TBC1D30, GNS, ENSG00000288591, SLC35E3, FAABTP, RAB21, TBC1D15, OSBPL8, ENSG00000257526, ATP2B1,
ATP2B1-AS1, SOCS2, SOCS2-AS1, AMDHD1, CCDC38, UTP20, AC084398.2, NT5DC3, ENSG00000257327, UQCC6, TDG, ENSG00000288744, HCFC2, GLT8D2, SLC41A2, ALDH1L2, WASHC4, CRY1, AC078929.1, PWP1, PRDM4, MVK, MMAB, GIT2, ANAPC7,
SH2B3, ATXN2, ATXN2-AS, ERP29, TMEM116, DDX54, RITA1, PLBD2, LINC01234, RBM19, ENSG00000257476, MED13L, SPRING1, RNFT2, LINC00934, SPPL3, ENSG00000286493, C12orf43, KDM2B, ORAI1, LINC02985, VPS33A, ENSG00000256861, ENSG00000256044, DENR,
VPS37B, SBNO1-AS1, SBNO1, MIR8072, DDX55, AC073593.2, SLC15A4, RAN, AC073578.2, ENSG00000279455, PUS1, ENSG00000255992, ZNF84, ZNF84-DT, LATS2, MIPEPP3, LOC101928764, MIPEP, PCOTH, LNX2, ENSG00000186184, PDX1, USPL1, HMGB1, ZAR1L,
BRCA2, STARD13, AL627232.1, SPART-AS1, SPART, DGKH, AKAP11, ESD, FNDC3A, RCBTB1, KPNA3, AL136301.1, DLEU2, AL137060.3, INTS6, INTS6-AS1, DHRS12, ENSG00000231856, KLF12, AL442067.3, GGACT, TPP2, IRS2, AL162497.1, F10-AS2,
CUL4A, LAMP1, CDC16, CHAMP1, OSGEP, APEX1, PIP4P1, PNP, SUPT16H, LOC107984643, PABPN1, NRL, DCAF11, EMC9, IRF9, CHMP4A, ENSG00000254692, SDR39U1, ENSG00000258744, CFL2, SRP54, ENSG00000258704, PPP2R3C, PRORP, ENSG00000258790,
FBXO33, LOC105370460, KLHL28, TOGARAM1, PRPF39, PRPF39-DT, BMP4, GMFB, ATG14, TIMM9, KIAA0586, JKAMP, L3HYPDH, PPM1A, HIF1A, ENSG00000258777, ESR2, ZBTB25, ZBTB1, MAX, ZFYVE26, ALDH6A1, LIN52, TMED10, AL691403.2,
AF111167.1, ENSG00000289340, FLVCR2, ANGEL1, CIPC, ENSG00000259164, ADCK1, GTF2A1, GTF2A1-AS1, GALC, FOXN3, FOXN3-AS1, DGLUCY, ATXN3, GOLGA5, BTBD7, UNC79, C14orf132, AL162151.3, EVL, AL118558.3, ENSG00000289482, TRMT61A, ENSG00000260285, ENSG00000279140,
NOP10, NUTM1, GPR176, GPR176-DT, CCDC32, VPS18, OIP5-AS1, LOC105370791, SERF2, SPG11, LOC105370802, TRPM7, LOC128092252, ATOSA, ENSG00000287500, LINC03065, ADAM10, ENSG00000286897, MINDY2, MINDY2-DT, VPS13C, ENSG00000259251, SNX1, CIAO2A, SPG21,
MAP2K1, SMAD3-AS1, C15orf61, IQCH-AS1, RNU6-1, CLN6, ENSG00000260007, MYO9A, SENP8, PARP6, HEXA, HEXA-AS1, ENSG00000260729, NPTN, ENSG00000275527, ULK3, COX5A, ENSG00000246877, LOC101929408, SCAPER, CPEB1, CPEB1-AS1, RAMAC, ISG20, BLM,
CRTC3-AS1, RCCD1, ENSG00000258384, AC106028.2, AC106028.4, FAM169BP, ENSG00000259424, CHSY1, SELENOS, MPG, NPRL3, DECR2, MCRIP2, ENSG00000260702, TSR3, GNPTG, UNKL-AS1, CLCN7, TELO2, HAGH, FAHD1, NTHL1, TSC2, PGP, ATP6V0C,
ENSG00000259784, AMDHD2, ENSG00000215154, LOC652276, KCTD5, ENSG00000279901, HCFC1R1, THOC6, ZNF263, NAA60, ENSG00000263212, TFAP4, CORO7-PAM16, CORO7, CDIP1, UBN1, GLYR1, ALG1, NAGPA, ENSG00000140650, TMEM186, HAPSTR1, MIR193BHG, BFAR, NDE1,
MARF1, MIR484, ENSG00000260430, VPS35L, UQCRC2, AC092119.2, EEF2K, POLR3E, LOC112268176, USP31, GGA2, RBBP6, CLN3, ENSG00000261832, SPNS1, ENSG00000261067, ALDOA, AC093512.1, TBX6, MAPK3, CD2BP2, ENSG00000260219, ZNF771, SEPHS2, PHKG2,
BCL7C, MIR762, AC135048.2, ORAI3, ENSG00000261487, STX4, VPS35, ORC6, ENSG00000262950, AC007861.2, AC007603.1, HERPUD1, RSPRY1, PSME3IP1, KATNB1, ENSG00000288753, SETD6, ENSG00000289004, SLC38A7, PDP2, B3GNT9, SLC9A5, ATP6V0D1, ATP6V0D1-DT, ENSG00000261884,
NFATC3, TANGO6, WWP2, PDPR, AARS1, DDX19B, MTSS2, VAC14, CMTR2, LOC102723786, ATXN1L, AC009053.2, PDPR2P, CFDP1, AC009163.7, LOC112268165, CMC2, CENPN, ENSG00000286221, CMIP, ENSG00000197943, HSDL1, DNAAF1, KIAA0513, ENSG00000289551,
MAP1LC3B, ZC3H18, ENSG00000289151, GALNS, TRAPPC2L, SLC22A31, ZNF778-DT, TCF25, TIMM22, WDR81, RPA1, SMYD4, DPH1, MNT, CLUH, AC005696.1, CTNS, SHPK, ENSG00000262304, CAMKK1, SPAG7, ZNF232, ZNF232-AS1, RABEP1, ENSG00000215067,
RNASEK, SLC16A13, DVL2, GABARAP, ENSG00000279641, YBX2, GPS2, TMEM102, EIF4A1, ENSG00000264772, CD68, NAA38, RNF227, ALOXE3, RANGRF, SNHG29, ENSG00000277108, PLD6, FLCN, ENSG00000264187, DRC3, TOM1L2, GID4, ATPAF2, SMCR8,
TOP3A, SHMT1, PRPSAP2, ENSG00000289213, SACK1G, ALDH3A2, AKAP10, NATD1, ENSG00000289453, WSB1, MIR4522, LINC03146, POLDIP2, VMA12, ENSG00000258924, SARM1, MYO18A, COPRS, LRRC37B, ENSG00000264300, ENSG00000277511, ZNF207, MIR632, CDK5R1, TMEM132E,
TMEM132E-DT, LIG3, RAD51D, ENSG00000267321, PIGW, MYO19, AATF, ACACA, DUSP14, ENSG00000289110, SYNRG, AC243585.2, PCGF2, LOC100287808, RPL23, SNORA21, PLXDC1, RPL19, MIEN1, NR1D1, RARA, ENSG00000287644, DHX58, GHDC, NAGLU,
ENSG00000266929, MLX, PLEKHH3, VAT1, DUSP3, ENSG00000261514, G6PC3, HDAC5, GRN, EFTUD2, DNAAF19, ENSG00000264070, ENSG00000291175, KANSL1, KANSL1-AS1, ENSG00000263293, EFCAB13, ENSG00000228782, ENSG00000291120, PNPO, ENSG00000234494, ENSG00000263798, CDK5RAP3, HOXB7, ATP5MC1,
FAM117A, KAT7, PDK2, ENSG00000250282, MRPL27, EME1, ANKRD40, NME1-NME2, NME1, NME2, MBTD1, UTP18, TRIM25, AC015912.3, SCPEP1, AKAP1, TRIM37, LOC124904039, YPEL2, CLTC, AC091271.1, USP32, MED13, ENSG00000289293, TANC2,
AC005972.3, CCDC47, DDX42, SNORD104, SNHG25, SNORA50C, ENSG00000281311, DDX5, CEP95, LRRC37A3, AMZ2P1, GNA13, RPL36AP48, AC007448.3, BPTF, AMZ2, AC005332.4, ENSG00000290793, WIPI1, SLC39A11, FDXR, TMEM94, H3-3B, UNK, MIR4738,
WBP2, ACOX1, TEN1, TEN1-CDK3, SPHK1, MFSD11, SRSF2, SEC14L1, SNHG20, SCARNA16, MIR6516, TNRC6C, TMC6, ENSG00000279886, USP36, GAA, EIF4A3, ENSG00000279259, SLC26A11, SGSH, ENSG00000290024, MIR657, MIR3065, MIR338, ACTG1,
FAAP100, SLC25A10, MCRIP1, ARHGDIA, MAFG, MILIP, ASPSCR1, FASN, CCDC57, AC132872.2, AC132872.1, LINC01970, NARF, NARF-AS2, QTGAL, USP14, LPIN2, MYL12A, AP005329.3, ANKRD12, NDUFV2-AS1, RAB31, VAPA, SEH1L, RNMT,
MIMS1, CABLES1, SLC35D4, RIOK3, RMC1, OSBPL1A, TAF4B, TRAPPC8, AC009831.1, MAPRE2, EPG5, ATP5F1A, PIAS2, KATNAL2, SMAD2, CTIF, DYM, TXNL1, SEC11C, AC064801.1, CNDP2, AC015819.2, ADNP2, PLPP2, MIER2,
SHC2, BSG, ENSG00000267751, FSTL3, PTBP1, ARID3A, TMEM259, ARHGAP45, CIRBP, CIRBP-AS1, FAM174C, DAZAP1, RPS15, C19orf25, MEX3D, UQCR11, ENSG00000267059, KLF16, AC012615.1, ADAT3, SCAMP4, TIMM13, SGTA, DOHH, MFSD12,
AC005786.2, EEF2, PIAS4, CHAF1A, UBXN6, AC011498.1, TIPE1, MYDGF, KDM4B, PTPRS, RPL36, HSD11B1L, MICOS13, CATSPERD, LONP1, DUS3L, KHSRP, CRB3, MCOLN1, AC022146.2, ENSG00000167774, RPS28, NDUFA7, HNRNPM, ENSG00000279827,
FBXL12, UBL5, ENSG00000167807, FDX2, PDE4A, MIR1238, ILF3, ILF3-DT, QTRT1, PRKCSH, ODAD3, DHPS, ENSG00000285589, TNPO2, GET3, JUNB, CALR, RAD23A, TRMT1, IER2, ENSG00000267519, DDX39A, PKN1, GIPC1, HACL2,
MED26, ENSG00000141979, MRPL34, ABHD8, ENSG00000273654, PGPEP1, SUGP2, ARMC6, AC008798.2, ZNF507, ANKRD27, RGS9BP, CEBPA, CEBPA-DT, PEPD, ENSG00000288942, USF2, WDR62, THAP8, DPF1, SPRED3, MAP4K1, EIF3K, HNRNPL, SIRT2,
NFKBIB, PLEKHG2, DYRK1B, PLD3, C19orf47, LTBP4, SNRPA, ACTMAP, EGLN2, HNRNPUL1, PCAT19, DEDD2, ZNF526, ERF, CIC, RELB, GEMIN7, TRAPPC6A, BLOC1S3, PPP1R13L, POLR1G, ENSG00000279407, SYMPK, CCDC61, DACT3,
DACT3-AS1, SLC1A5, AC008622.2, ZC3H4, SAE1, BBC3, CCDC9, AC008532.1, DHX34, ENSG00000288827, NAPA, PLA2G4C, AC011466.1, ODAD1, LMTK3, DBP, HSD17B14, BAX, FTL, LIN7B, RPL13A, FCGRT, PRMT1, AKT1S1, TBC1D17,
AC008655.2, JOSD2, C19orf48P, ENSG00000267905, UBE2S, ISOC2, ZNF865, U2AF2, ZSCAN5A, ZSCAN5A-AS1, ZNF460, ZNF460-AS1, ZNF324, KIDINS220, KLF11, ODC1, ENSG00000257135, E2F6, LAPTM4A, ENSG00000223734, HS1BP3, ADCY3, DNMT3A, ENSG00000235072, ASXL2,
HADHA, HADHB, SLC35F6, KHK, CAD, MPV17, ZNF512, ENSG00000259080, WDR43, YPEL5, LBH, LINC03063, ATL2, THUMPD2, EML4, EML4-AS1, ZFP36L2, LRPPRC, ENSG00000288707, SRBD1, SOCS5, ENSG00000222005, NRXN1, RTN4, XPO1,
FAM161A, PNO1, DNAAF10, PPP3R1, AC017083.1, PCBP1-AS1, PCBP1, RAB11FIP5, AC010913.1, PCGF1, MAT2A, RNF181, ENSG00000288858, KDM3A, NCAPH, TMEM131, MITD1, MRPL30, REV1, TGFBRAP1, POLR1B, SLC20A1, ENSG00000237753, TMEM185B, TSN,
LINC02572, ENSG00000286957, VMA22, IMP4, FAM168B, ORC4, MBD5, WDSUB1, CERS6, TLK1, DCAF17, METTL8, CYBRD1, METAP1D, DLX2, DLX2-DT, ATF2, MIR933, AC096649.1, LNPK, HOXD1, HAGLR, MIR7704, HNRNPA3, AC079305.3,
MIR4444-1, NCKAP1, ZC3H15, FAM171B, MIR1245A, MIR1245B, WDR75, ENSG00000288866, OSGEPL1, OSGEPL1-AS1, AC005540.1, TMEFF2, STK17B, SF3B1, HSPE1, HSPD1, HSPE1-MOB4, FTCDNL1, CFLAR-AS1, CYP20A1, ENSG00000289294, NDUFS1, EEF1B2, ENSG00000277502, CCNYL1,
KANSL1L, AC006994.2, ATIC, PECR, TMEM169, TTLL4, CNPPD1, RETREG2, ABCB6, SPEGNB, GMPPA, AC053503.5, CUL3, IRS1, AC010735.2, MFF, MFF-DT, ARMC9, NUCLEOLIN, PTMA, ENSG00000289018, MIR1244-1, GIGYF2, AC114812.2, SCLY,
HDAC4, HDAC4-AS1, CAPN10, CAPN10-DT, HDLBP, SEPTIN2, STK25, ENSG00000289555, DTYMK, ING5, D2HGDH, AC114730.1, ENSG00000233806, TBC1D20, PDYN-AS1, NOP56, MIR1292, PCED1A, VPS16, ADISSP, LINC01730, ENSG00000274949, TASP1, ESF1, NDUFAF5,
KIF16B, SNX5, MGME1, KAT14, PET117, SMIM26, ENSG00000284776, LINC00652, LCDR, LINC01431, GZF1, NANP, ZNF337-AS1, MAPRE1, CBFA2T2, NCOA6, TRPC4AP, GDF5, CEP250, MIR1289-1, LOC124904972, PHF20, AL035420.1, NORAD, DHX35,
ENSG00000261431, AL023803.3, TOP1, PLCG1, PLCG1-AS1, LINC01260, STK4, STK4-DT, CTSA, NEURL2, PCIF1, AL162458.1, SLC35H1, LOC124904917, TP53RK, ENSG00000271784, ENSG00000224565, ARFGEF2, SLC9A8, ADNP, ADNP-AS1, LINC01524, ZNF217, AC006076.1, AL157414.2,
LINC01742, ENSG00000291067, RAB22A, GNAS, ATP5F1E, ENSG00000289837, FAM217B, PPP1R3D, ENSG00000130703, YTHDF1, TPD52L2, ENSG00000268858, ENSG00000290226, UCKL1, HEMK2, ENSG00000156273, LOC124905013, RCAN1, ENSG00000288711, CBR1, ENSG00000289001, TTC3, PIGP, AP001432.1, VPS26C,
AP001412.1, DYRK1A, AP001437.1, AP001437.2, HMGN1, ZBTB21, ZNF295-AS1, PKNOX1, CSTB, AGPAT3, ENSG00000182912, SUMO3, BCL2L13, ATP6V1E1, KLHL22, SNAP29, PI4KA, THAP7, THAP7-AS1, MAPK1, ENSG00000227710, IGLV1-47, ENSG00000215478, GUSBP11, ENSG00000290440,
HPS4, SRRD, PES1, TCN2, MORC2, TUG1, RNF185, MIR3928, LARGE1, TOM1, AL008635.1, Z82244.2, Z95114.4, FOXRED2, MPST, TST, PLA2G6, MAFF, GTPBP1, CBX6, ATF4, TNRC6B, ADSL, ENSG00000284431, ST13,
XPNPEP3, RBX1, EP300-AS1, TEF, POLR3H, CENPM, SEPTIN3, WBP2NL, TCF20, ENSG00000182057, LINC01639, MIR6821, MAPK12, SCO2, TRNT1, SETMAR, ENSG00000144455, LOC124906209, BHLHE40, BHLHE40-AS1, ARL8B, CAMK1, TATDN2, ENSG00000289763, VGLL4,
TSEN2, LINC01267, CAPN7, COL6A4P1, BTD, TBC1D5, LOC105376975, RAB5A, EFHB, SGO1, ENSG00000231304, NKIRAS1, NR1D2, STT3B, ENSG00000288926, FBXL2, LOC124909362, PDCD6IP, PDCD6IP-DT, XYLB, SLC25A38, AC104850.2, RPSA, EIF1B, ENTPD3-AS1,
ZBTB47, ENSG00000230084, AC006058.3, LIMD1, LZTFL1, AC099782.2, DHX30, TREX1, WDR6, GMPPB, IP6K1, MON1A, RBM15B, PARP3, RRP9, ABHD14B, ACY1, DUSP7, POC1A, UQCC5, SFMBT1, ENSG00000280417, ARHGEF3, SPATA12, ENSG00000174840,
AC092418.2, DENND6A, DENND6A-DT, SLMAP, SLC25A26, CHMP2B, SLC35A5, ATG3, RMP64, NEPRO-AS1, ATP6V1A, NAA50, AC108693.2, LRRC58, BTNL12P, HSPBAP1, PDIA5, KLF15, MCM2, TPRA1, RPN1, RAB7A, ACAD9, ACAD9-DT, H1-10,
EFCAB12, DNAJC13, TMEM108, CDV3, ANAPC13, CEP63, ENSG00000288700, STAG1, STAG1-DT, SLC25A36, U2SURP, U2SURP-AS1, GYG1, HPS3, SIAH2, ENSG00000289005, SLC33A1, ENSG00000284952, LOC105374174, SSR3, MFSD1, AC080013.5, KPNA4, KRT8P12, PHC3,
RPL22L1, EIF5A2, AC061708.1, MCCC1, KLHL24, AC131235.3, ABCF3, EIF4G1, VPS8, MIR548AQ, BCL6, ENSG00000289331, ENSG00000290021, ENSG00000289385, ATP13A3, ENSG00000233058, XXYLT1, ACAP2, TFRC, DLG1, DLG1-AS1, DRC9, LMLN, ATP5ME, MYL5,
PCGF3-AS1, IDUA, UVSSA, ASPNAT, NOP14, GRK4, AC113615.1, FBXL5, MED28, MED28-DT, LCORL, PACRGL, ENSG00000289201, PI4K2B, SEPSECS, ENSG00000281501, PGCKA1, RELL1, KLF3, ENSG00000231160, WDR19, ENSG00000249207, GUF1, COMMD8, LOC107986277,
SNORA26, DANCR, LOC107986281, MIR4449, EXOC1, CRACD, RUFY3, DCK, RCHY1, THAP6, G3BP2, USO1, SCARB2, FAM47E, CCNG2, FRAS1, BMP2K, BMP2K-DT, HNRNPD, ENSG00000272677, HNRNPDL, ENOPH1, LIN54, HELQ, MRPS18C,
NUDT9, FAM13A, EIF4E, AC019131.1, LAMTOR3, H2AZ1, ENSG00000245322, SLC39A8, UBE2D3, CISD2, HADH, GAR1, GAR1-DT, AC106864.1, ANK2, SNHG8, SNORA24, MAD2L1, ENSG00000250938, INTU, NOCT, NDUFC1, NAA15, ENSG00000151611, NR3C2,
GATB, C4orf46, NPY1R, TMA16, TMEM192, SAP30, SAP30-DT, WDR17, CENPU, ENSG00000248925, PDCD6, PDCD6-AHRR, SLC12A7, MRPL36, NSUN2, SRD5A1, TENT4A, LINC02213, ANKRD33B, SUB1, RAI14, NADK2, SLC1A3-AS1, RIMOC1, NNT,
ENSG00000248092, KIF2A, ENSG00000288643, DIMT1, ADAMTS6, SREK1, AC025442.1, CCNB1, AC010273.2, CDK7, CCDC125, AK6, RAD17, TAF9, LOC340090, FOXD1, ANKRA2, UTP15, ENC1, ZBED3, ZBED3-AS1, PDE8B, JMY, HOMER1, ARRDC3-AS1,
ARSK, SKIC3, RFESD, CAST, TMEM232, SLC25A46, APC, COMMD10, ENSG00000271918, SNX2, CEP120, ZNF608, LMNB1, LMNB1-DT, RAPGEF6, FNIP1, ENSG00000273217, ENSG00000279584, RAD50, AFF4, AFF4-DT, HSPA4, ENSG00000279691, AC113410.4, CDKL3,
UBE2B, ENSG00000273345, SEC24A, SAR1B, CAMLG, FAM13B, ENSG00000246323, HSPA9, ENSG00000280987, NRG2, PURA, CYSTM1, ANKHD1, ANKHD1-DT, ANKHD1-EIF4EBP3, APBB3, SLC35A4, MIR6831, GNPDA1, TCERG1, GRPEL2, ENSG00000285736, SLC26A2, HMGXB3, TIGD6,
RPS14, ENSG00000254333, DCTN4, ANXA6, AC008641.1, SLC36A1, LARP1, RNF145, AC134043.2, C1QTNF2, PANK3, NPM1, DUSP1, LOC105377730, ATP6V0E1, CREBRF, STC2, CPEB4, RNF44, RAB24, PRELID1, CLK4, RUFY1, CANX, MGAT1,
ZFP62, LYRM4-AS1, RREB1, SSR1, SNRNP48, TMEM14C, HIVEP1, NOL7, ENSG00000261071, MCUR1, ENSG00000285639, AL353152.2, C6orf62, LINC02828, GMNN, HMGN4, ZNF322, ENSG00000286819, Z98745.2, HLA-E, TUBB, HCG20, HCG27, AL662844.4, MICA,
CSNK2B, GPANK1, ENSG00000263020, NEU1, C2, EHMT2, ATF6B, BRD2, TAPBP, CUTA, UQCC2, SMIM29, SMIM29-AS1, ILRUN, ILRUN-AS1, SNRPC, MIR7111, FKBP5, CLPSL2, SRSF3, MTCH1, ENSG00000204110, CCND3, TAF8, CNPY3,
ENSG00000287825, MRPL2, KLC4, CUL9, DNPH1, ZNF318, ENSG00000287055, SLC35B2, GCLC, PHF3, SLC17A5, ENSG00000231533, ELOVL4, LOC124901351, UBE3D, CEP162, SYNCRIP, ENSG00000271793, ZNF292, LOC124901355, RRAGD, PNISR, ENSG00000228506, PRDM1, ATG5,
CD164, AL359711.2, ZBTB24, ZBTB24-DT, SLC60A2, SLC60A2-DT, HDAC2, ENSG00000228624, NUS1, ENSG00000289372, HSF2, RNF146, TNFAIP3, ENSG00000237499, ABRACL, HECA, FUCA2, UTRN, EPM2A, AL023806.1, AL031056.1, RAET1K, AKAP12, ZBTB2, DCPH1,
RMND1, TFB1M, TMEM181, IGF2R, QKI, ENSG00000270419, RAMACL, LINC03014, LINC03015, DNAAF5, GET4, AC073957.1, GPR146, SNX8, EIF3B, TTYH3, AC072054.1, FOXK1, AP5Z1, ENSG00000235944, ENSG00000291099, AIMP2, PMS2, CYTH3, ZDHHC4,
ZNF316, ENSG00000271253, ARL4A, ETV1, SNX13, ENSG00000279048, SNHG26, CCDC126, ENSG00000288962, SKAP2, HOXA1, HOTAIRM1, ENSG00000276528, HOXA7, ZNRF2, GGCT, GARS1, ENSG00000196295, LSM5, AVL9, EEPD1, MATCAP2, ANLN, VPS41, C7orf25,
UBE2D4, NUDCD3, OGDH, PPIA, UPP1, GUSB, AUTS2, CT66, EIF4H, PHTF2, TMEM60, CDK6, VPS50, SLC25A13, LMTK2, BRI3, ZNF789, MCM7, AP4M1, LAMTOR4, ENSG00000288976, GNB2, GIGYF1, TRIP6, MIR6875,
UFSP1, SERPINE1, VGF, FIS1, ORAI2, FBXL13, ARMC10, PSMC2, ENSG00000235354, ENSG00000228393, EFCAB10, NAMPT, NAMPT-AS1, CTB-30L5.1, PRKAR2B, HBP1, DUS4L, COG5, DUS4L-BCAP29, DNAJB9, THAP5, CAPZA2, ENSG00000004866, ST7-OT4, ENSG00000275359,
ENSG00000277583, FAM3C, ZNF800, AHCYL2, LINC-PINT, CHCHD3, RNU6-92P, CNOT4, LUC7L2, FMC1, FMC1-LUC7L2, SLC37A3, NDUFB2, NDUFB2-AS1, ENSG00000286171, AC073140.2, PDIA4, ZNF783, ATP6V0E2, ATP6V0E2-AS1, REPIN1, SLC4A2, LOC128092247, GALNT11, Metazoa_SRP,
LINC01003, ACTR3B, ENSG00000289146, INSIG1, INSIG1-DT, EN2, EN2-DT, CLN8, KBTBD11-OT1, MFHAS1, PPP1R3B, ENSG00000248538, CTSB, PCM1, ASAH1, ENSG00000245281, ATP6V1B2, POLR3D, MIR320A, SLC39A14, BNIP3L, SDAD1P1, ESCO2, RNU6-1276P, ELP3,
RAB11FIP1, NSD3, AC087623.2, KAT6A, FNTA, ATP6V1H, MRPL15, ASPH, MIR4470, ARMC1, LACTB2, XKR9, ENSG00000285579, LINC01607, TPD52, SNX16, LINC02235, PDP1, MIR378D2HG, MIR378D2, GEM, NDUFAF6, TP53INP1, MTERF3, PTDSS1,
MTDH, AP002982.2, LAPTM4B, POP1, RIDA, SLEAR, ZNF706, NCALD, ENSG00000253669, ATP6V1C1, AP003550.1, SLC25A32, DCAF13, EIF3E, EMC2, SYBU, ENSG00000248050, FBXO32, NSMCE2, WASHC5, PVT1, PHF20L1, AC083843.2, ENSG00000289405, PTP4A3,
ASTILCS, TSNARE1, AC134682.1, EEF1D, TIGD5, ZFTRAF1, AC084125.1, KIFC2, RCL1, RIC1, INCR1, AL354707.1, KDM4C, DMAC1, TOPORS, TZMP1, ENSG00000288684, NDUFB6, CHMP5, BAG1, NFX1, UBAP2, RN7SKP114, ENSG00000288949, GALT,
ENSG00000258728, AL512604.3, EBLN3P, ZCCHC7, LOC105376034, TRMT10B, SLC25A51, ABHD17B, C9orf85, RFK, AGTPBP1, CDK20, GADD45G, ENSG00000285907, CENPP, NOL8, PTPDC1, MIRLET7A1HG, PTCH1, ZNF367, AL133477.2, TRMO, AL499604.1, TEX10, EPB41L4B,
TXN, SNX30, SNX30-DT, SLC31A2, POLE3, C9orf43, ATP6V1G1, MEGF9, TTLL11, RBM18, MRRF, RC3H2, STRBP, MIR181A2HG, NR6A1, RABEPK, MVB12B, AL161731.1, SLC2A8, FPGS, PTGES2, PTGES2-DT, TRUB2, COQ4, SET,
TBC1D13, NUP188, DOLK, MIGA2, ENSG00000204055, NTMT1, TOR1A, FUBP3, TSC1, GFI1B, MIR548AW, RALGDS, MRPS2, PIERCE1, TMEM250, QSOX2, PHPT1, ENSG00000288873, MAN1B1, MAN1B1-DT, DPP7, TUBB4B, PNPLA7, GTPBP6, SLC25A6,
TBL1X, CLCN4, TCEANC, RAB9A, GEMIN8, MOSPD2, FANCB, AP1S2, TXLNG, RPS6KA3, PRDX4, GK, MID1IP1, AF241728.2, BCOR, USP9X, DDX3X, KDM6A, ELK1, ZNF81, RBM3, AC115618.1, USP27X-DT, USP27X, CLCN5,
CCNB3, KANTR, AL591212.1, TSR2, GNL3L, RRAGB, LINC01278, MTMR8, TAF1, CHIC1, MAP2K4P1, RLIM, PGK1, ATP7A, ENSG00000248503, CHM, TIMM8A, GLA, HNRNPH2, ARMCX6, ARMCX3, AL035427.1, AL035427.2, GPRASP3, BEX4,
BEX2, TCEAL9, TCEAL4, TCEAL1, PLS3-AS1, LINC01285, SLC25A5, SLC25A5-AS1, STEEP1, CUL4B, UTP14A, FMR1, FMR1-AS1, ENSG00000274086, MTM1, VMA21, AF274853.1, RPL10, AC245140.2, DNASE1L1, TAFAZZIN, ATP6AP1, ATP6AP1-DT, DKC1, PER3,
LYPLA2, ENSG00000289835, ARID1A, SMIM12, TRAPPC3, MAP7D1, SCMH1, AC093151.8, FOXJ3, B4GALT2, OSBPL9, JAK1, ENSG00000288804, GNG12-AS1, WLS, LRRC8D, ENSG00000272931, EMBP1, AL592494.2, RN7SL600P, DENND4B, ENSG00000289935, KRTCAP2, RIT1, TAGLN2,
PEA15, NDUFS2, ASPM, ENSG00000229989, ADORA1, ENSG00000234775, PLEKHA6, PPP2R5A, LINC02608, AC092803.1, AC092803.4, TGFB2, ENSG00000232480, MTARC1, ENSG00000286231, ENSG00000227925, LOC102723834, AL160408.2, TBCE, LOC124904559, ENSG00000229291, ACTN2, RGS7, LOC124904601, HNRNPU,
BX323046.1, NET1, LINC00707, ENSG00000285988, USP6NL, USP6NL-AS1, SEC61A2, PHYH, ITGB1, ITGB1-DT, CCDC6, CDK1, DNAJC12, SLC25A16, FAM241B, PSAP, POFUT4, ENSG00000279689, GRID1, ALDH18A1, TLL2, ZDHHC16, EXOSC1, R3HCC1L, GSTO2,
MIR4482, DENND10, PRDX3, TACC2, CTBP2, AL157888.1, LINC01164, BNIP3, ENSG00000226900, NUP98, PGAP2, TRIM3, SWAP70, LOC124902629, ENSG00000289919, TMEM86A, HTATIP2, FJX1, SYT13, STX3, AP005273.1, MALAT1, RELA, RELA-DT, FOSL1,
CLCF1, ENSG00000256514, AP003419.3, CORO1B, STARD10, PAK1, AP003680.1, FZD4-DT, YAP1, YAP1-DT, ALKBH8, SLC35F2, RAB39A, NPAT, ATM, TIMM8B, SDHD, ENSG00000255292, ENSG00000245385, USP2, P3H3, U47924.1, CDKN1B, GPRC5D-AS1, AC087239.1,
ENSG00000289928, CAPRIN2, DENND5B, AMN1, AMN1-AS1, PLEKHA8P1, ANO6, KMT2D, ENSG00000258101, TUBA1C, LARP4, SLC11A2, TNS2-AS1, SPRYD3, IGFBP6, HOXC4, SHMT2, AC137834.2, DTX3, CAND1, SLC6A15, ALX1, CEP83, CEP83-DT, TXNRD1,
IFT81, DRC10, TPCN1, FBXW8, WSB2, AC084018.1, PSMD9, ENSG00000256950, AC069503.4, CDK2AP1, SCARB1, ENSG00000256151, ENSG00000279388, GTF3A, ENSG00000289302, RNASEH2B, ENSG00000233672, OBI1, DZIP1, ANKRD10, AL442128.2, OXA1L, OXA1L-DT, SLC7A7, CDH24,
ARF6, DMAC2L, PCNX4, PCNX4-DT, ACTN1, ACTN1-DT, MAP3K9, MAP3K9-DT, AC005225.2, PNMA1, AF111169.2, ENSG00000283627, CCDC88C, CCDC88C-DT, TRIP11, AL137786.2, DYNC1H1, ENSG00000288610, ZFYVE21, XRCC3, NUDT14, ENSG00000257622, SLC12A6, BLOC1S6, ENSG00000260170,
AC090527.3, FAM81A, RORA, AC009560.1, USP3, AC007950.2, SMAD3, PAQR5, PAQR5-DT, CLK3, AC100835.1, RPP25, ENSG00000288901, ZFAND6, MIR4514, ENSG00000291212, AEN, CHD2, MIR3175, NME4, WDR90, ENSG00000228201, FBXL16, ZNF598, SNN,
AC026401.2, SMG1, ENSG00000260352, ENSG00000261045, ENSG00000291188, MVP, ENSG00000238045, ENSG00000260899, TMEM265, BCKDK, LOC105371240, NOD2, AC007491.1, PLEKHG4, CTCF, LOC100505942, PSMB10, FCSK, IL34, ENSG00000260156, OSGIN1, LINC02139, RNF166, CTU2, ENSG00000224888,
APRT, MIR4521, ENSG00000279152, ENSG00000251537, AC005324.5, ENSG00000239203, SPECC1, EPOP, EIF1, KCNH4, CCDC43, ENSG00000279879, NMT1, DCAKD, HOXB6, ACSF2, ANKRD40CL, MIR8059, TOB1, TOB1-AS1, CUEDC1, DHX40, TCAM1P, DNAI2, MRPL38,
JMJD6, METTL23, CYTH1, AC116025.2, RNF213, TBCD, ENOSF1, ENSG00000262001, ZCCHC2, BCL2, ATP9B, RNU6-2, MIDN, ENSG00000288704, GPR108, MIR6791, INSR, ZNF317, SHFL, ICAM4-AS1, ICAM5, CDC37, MIR1181, ENSG00000267082, HOOK2
